DISEASES Text-mining Gene-Disease Association Evidence Scores 2025
Organism: Homo sapiens
Source: Harmonizome
Gene-disease co-occurrence scores from text-mining biomedical abstracts

SLC34A2, TACR2, SOX3 (Baritosis)
RBIS, SOD3, MAPKAPK5, NOS2 (Dientamoebiasis)
SIM2, SIM1, SIRPA (Cyclotropia)
PRSS16, ALB, IL10RA, GGT5, CTTNBP2 (Capillariasis; A parasitic helminthiasis infectious disease that involves infection of the intestine, liver and lungs caused by Capillaria species. (Human Disease Ontology, DOID_12474))
GAST (Haemonchiasis; A trichostrongyloidiasis that involves parasitic infection of the ruminant abomasum by nematodes of the genus Haemonchus resulting in anemia, dehydration, diarrhea and accumulation of fluid in the abdomen, gut wall, thoracic cavity and submandibular tissue. (Human Disease Ontology, DOID_3332))
ERV3-1, ERVFRD-1, ERVW-1 (Setariasis)
PGA4, PGA3, PGA5, PITRM1, SELE (Heterophyiasis; A parasitic helminthiasis infectious disease that involves intestinal infection by the parasite of the genus Heterophyes. The symptoms are diarrhea and colicky abdominal pain. Migration of the eggs to the heart, results in fatal myocardial and valvular damage. Brain can also be infected. (Human Disease Ontology, DOID_882))
PTN, PAX2 (Nasal cavity olfactory neuroblastoma)
TG, CD99L2, CD99, NKX2-1 (Spindle epithelial tumor with thymus-like differentiation tumor)
DNAJC1, SULT1A3, LSP1, SULT1A4, OTC, TBX3 (Pyometritis)
